YBX1 (Y-box binding protein 1)
Homo sapiens, GTRD 20.06

Method: at least one ChIP-seq meta-cluster of the factor in the promoter, -1000 to +100 bp from the transcription start site

Bound genes (87):
AACS, AC011450.1, AC015936.2, AC016229.1, AC018653.3, AC108463.2, AGPAT5, AHRR, AL008638.3, AP002478.2, ARHGEF1, ASAP1, BRD7, BTN2A2, CASP6, CASP7, CBX3, CD37, CEP95, CFAP68, CHD4, CHD5, CLIC2, CLSTN3, CUEDC2,
DDX17, DDX5, DGLUCY, EEF1A1, EFHB, ENSG00000215478, ENSG00000258529, ENSG00000267148, ENSG00000270330, EPC2, FDXACB1, FSCN2, GABARAP, GLB1L3, GTF2A1-AS1, GUCY1A1, HNRNPA2B1, HOXD11, IL6ST, KCNN4, KCNT1, LOC102723708, MAPK10, MARK4, MLEC,
MLPH, MSL3, MT-TP, MUC12-AS1, NECAB2, NEUROG2, NOP53-AS1, PAFAH1B1, PKM, POMP, PTAFR, PTPN13, RBBP6, RIMBP3, RNA5SP453, RNVU1-32, RPS8, SEPTIN8, SLAMF1, SLC22A7, SLC7A1, SLC7A8, SNORD55, SRSF10, TMC6,
TMEM277P, TNNT3, TRAJ28, TRPM4, TSC22D4, UQCC1, YIF1B, Y_RNA, ZC3H14, ZNF18, ZNF233, ZNF773
